# interleukin-5 receptor binding

Organism: Canis lupus familiaris
Source: Gene Ontology annotations
Aspect: molecular function
Evidence codes: IEA electronic annotation

Binding to an interleukin-5 receptor.

Genes annotated directly (1):
- IL5 (interleukin 5): enables, IEA

Identifier: GO:0005137
Parent terms: is a cytokine receptor binding; is a growth factor receptor binding
